Gene group: Transmembrane collagens (COL)
Species: Homo sapiens
Database: HGNC gene groups
Description: References: PMID:21421911.
Identifier: HGNC group 2251
Parent terms: subgroup of Collagens (COL)
Child terms with annotated genes: Membrane associated collagens with interrupted triple helices (COL) (3)

Members (1):
- COL17A1 (collagen type XVII alpha 1 chain)

Further genes annotated to more specific terms (3):
COL13A1, COL23A1, COL25A1
